WHAMMP2 (Homo sapiens): relations recorded in curated interaction databases

WHAMMP2 interacts with SHMT2 (BioGRID) [PMID 22658674].